Organism: Homo sapiens
Source: Harmonizome dataset CTD Gene-Chemical Interactions
Set type: chemical
Association: gene-chemical associations by manual literature curation
Measurement: association by literature curation

Genes (110):
- MAPK3 (mitogen-activated protein kinase 3)
- KLF6 (KLF transcription factor 6)
- CA2 (carbonic anhydrase 2)
- BAX (BCL2 associated X, apoptosis regulator)
- TBC1D4 (TBC1 domain family member 4)
- CD83 (CD83 molecule)
- CD1A (CD1a molecule)
- INSR (insulin receptor)
- NCOA1 (nuclear receptor coactivator 1)
- TNF (tumor necrosis factor)
- SLC2A2 (solute carrier family 2 member 2)
- IGFBP3 (insulin like growth factor binding protein 3)
- STAT1 (signal transducer and activator of transcription 1)
- JUN (Jun proto-oncogene, AP-1 transcription factor subunit)
- TGFB1 (transforming growth factor beta 1)
- RXRB (retinoid X receptor beta)
- PARP1 (poly(ADP-ribose) polymerase 1)
- RPS6KA1 (ribosomal protein S6 kinase A1)
- IL2 (interleukin 2)
- HGF (hepatocyte growth factor)
- CD36 (CD36 molecule (CD36 blood group))
- CCR2 (C-C motif chemokine receptor 2)
- PPARA (peroxisome proliferator activated receptor alpha)
- RB1 (RB transcriptional corepressor 1)
- IL5 (interleukin 5)
- CDKN1B (cyclin dependent kinase inhibitor 1B)
- IFNG (interferon gamma)
- ACTG2 (actin gamma 2, smooth muscle)
- ITGB2 (integrin subunit beta 2)
- SPP1 (secreted phosphoprotein 1)
- RXRG (retinoid X receptor gamma)
- MTOR (mechanistic target of rapamycin kinase)
- TSHB (thyroid stimulating hormone subunit beta)
- SMAD3 (SMAD family member 3)
- NKX3-1 (NK3 homeobox 1)
- ABCA1 (ATP binding cassette subfamily A member 1)
- CASP8 (caspase 8)
- H4C16 (H4 histone 16)
- CEBPB (CCAAT enhancer binding protein beta)
- CASP7 (caspase 7)
- IL12B (interleukin 12B)
- SLC2A4 (solute carrier family 2 member 4)
- NEFM (neurofilament medium chain)
- KRT7 (keratin 7)
- CASP3 (caspase 3)
- RBP1 (retinol binding protein 1)
- NEFH (neurofilament heavy chain)
- PPARG (peroxisome proliferator activated receptor gamma)
- AKT1 (AKT serine/threonine kinase 1)
- CRABP1 (cellular retinoic acid binding protein 1)
- NR1H2 (nuclear receptor subfamily 1 group H member 2)
- VDR (vitamin D receptor)
- STS (steroid sulfatase)
- CYP19A1 (cytochrome P450 family 19 subfamily A member 1)
- FN1 (fibronectin 1)
- NR1I2 (nuclear receptor subfamily 1 group I member 2)
- NR1H3 (nuclear receptor subfamily 1 group H member 3)
- TGIF1 (TGFB induced factor homeobox 1)
- ITGAM (integrin subunit alpha M)
- GSTA2 (glutathione S-transferase alpha 2)
- RARA (retinoic acid receptor alpha)
- PIK3R1 (phosphoinositide-3-kinase regulatory subunit 1)
- CCR7 (C-C motif chemokine receptor 7)
- RPS6KB1 (ribosomal protein S6 kinase B1)
- CYP3A4 (cytochrome P450 family 3 subfamily A member 4)
- TGM2 (transglutaminase 2)
- KRT19 (keratin 19)
- CDKN1A (cyclin dependent kinase inhibitor 1A)
- RAB27A (RAB27A, member RAS oncogene family)
- GCK (glucokinase)
- IRF1 (interferon regulatory factor 1)
- TNFSF10 (TNF superfamily member 10)
- H3-4 (H3.4 histone, cluster member)
- CCND3 (cyclin D3)
- IL4 (interleukin 4)
- RARB (retinoic acid receptor beta)
- CAMK4 (calcium/calmodulin dependent protein kinase IV)
- MET (MET proto-oncogene, receptor tyrosine kinase)
- BGLAP (bone gamma-carboxyglutamate protein)
- CREB1 (cAMP responsive element binding protein 1)
- MAPK1 (mitogen-activated protein kinase 1)
- IGF1 (insulin like growth factor 1)
- IL1B (interleukin 1 beta)
- IL13 (interleukin 13)
- RARG (retinoic acid receptor gamma)
- CD86 (CD86 molecule)
- BCL2L11 (BCL2 like 11)
- PTEN (phosphatase and tensin homolog)
- IL6 (interleukin 6)
- DIO3 (iodothyronine deiodinase 3)
- IL12A (interleukin 12A)
- ITGAX (integrin subunit alpha X)
- BCL2 (BCL2 apoptosis regulator)
- LEP (leptin)
- SEMA6B (semaphorin 6B)
- CD80 (CD80 molecule)
- NRL (neural retina leucine zipper)
- NR1I3 (nuclear receptor subfamily 1 group I member 3)
- RETN (resistin)
- NR5A2 (nuclear receptor subfamily 5 group A member 2)
- IFNGR1 (interferon gamma receptor 1)
- MAP2 (microtubule associated protein 2)
- PRAME (PRAME nuclear receptor transcriptional regulator)
- P2RX2 (purinergic receptor P2X 2)
- NFE2L2 (NFE2 like bZIP transcription factor 2)
- HSD17B1 (hydroxysteroid 17-beta dehydrogenase 1)
- KLK10 (kallikrein related peptidase 10)
- SERPINE1 (serpin family E member 1)
- APP (amyloid beta precursor protein)
- RXRA (retinoid X receptor alpha)

Gene set: alitretinoin
Link: http://ctdbase.org/detail.go?type=chem&acc=C103303
